FRMPD4
Homo sapiens, miEAA, miRTarBase mature

microRNAs (24):
- hsa-miR-1268a
- hsa-miR-1268b
- hsa-miR-185-5p
- hsa-miR-212-5p
- hsa-miR-2276-5p
- hsa-miR-3179
- hsa-miR-3189-3p
- hsa-miR-4279
- hsa-miR-4469
- hsa-miR-4707-5p
- hsa-miR-483-3p
- hsa-miR-515-5p
- hsa-miR-519d-5p
- hsa-miR-519e-5p
- hsa-miR-5587-3p
- hsa-miR-5695
- hsa-miR-642a-5p
- hsa-miR-6749-3p
- hsa-miR-6763-3p
- hsa-miR-6864-5p
- hsa-miR-6892-3p
- hsa-miR-7515
- hsa-miR-877-3p
- hsa-miR-942-5p
